TFIIB-class transcription factor binding
Saccharomyces cerevisiae S288C, Gene Ontology annotations

Binding to a general RNA polymerase II transcription factor of the TFIIB class, one of the factors involved in formation of the preinitiation complex (PIC) by RNA polymerase II.

Identifier: GO:0001093
Parent terms: is a RNA polymerase II general transcription initiation factor binding
Aspect: molecular function
Evidence codes: IDA direct assay

Genes annotated directly (2):
- ADR1 (DNA-binding transcription factor ADR1): enables, IDA PMID:8943299
- RGR1 (Rgr1p): enables, IDA PMID:27688401
